Spleen
Mus musculus, miEAA, Published specific tissue precursor

microRNAs (37):
- mmu-let-7f-1
- mmu-mir-146a
- mmu-mir-150
- mmu-mir-1904
- mmu-mir-211
- mmu-mir-297b
- mmu-mir-297c
- mmu-mir-342
- mmu-mir-3473e
- mmu-mir-3964
- mmu-mir-3971
- mmu-mir-466b-3
- mmu-mir-466f-1
- mmu-mir-466h
- mmu-mir-466l
- mmu-mir-466n
- mmu-mir-466o
- mmu-mir-466p
- mmu-mir-5098
- mmu-mir-5104
- mmu-mir-5107
- mmu-mir-6341
- mmu-mir-6367
- mmu-mir-6371
- mmu-mir-6387
- mmu-mir-6395
- mmu-mir-6537
- mmu-mir-6541
- mmu-mir-680-1
- mmu-mir-6927
- mmu-mir-6974
- mmu-mir-7094-2
- mmu-mir-7228
- mmu-mir-7239
- mmu-mir-7667
- mmu-mir-7679
- mmu-mir-8119
